Organism: Rattus norvegicus
Source: miEAA, GO Annotations indirect mature

microRNAs (2):
- rno-miR-23a-3p
- rno-miR-27a-3p

microRNA set: protein monoubiquitination (GO:0006513)
